Organism: Homo sapiens
Source: ChEA3 tissue library, hematopoietic
Content: genes co-expressed with the factor in samples of this tissue

Co-expressed genes (300):
MTND4LP9, SLC9A3P1, USP12PY, RP11-215I16.1, TRMT112P5, RP5-1003J2.4, RP11-504E21.1, RP5-1147A1.1, AC006499.4, SUMO2P7, OR5BE1P, RP11-822P1.1, AC114973.1, CTD-2037K23.1, OR8B10P, PDLIM1P3, CPA6, KHSRPP1, TCAM1P, RP11-652G5.1, NIPA2P2, RP11-812E19.10, RP11-235D19.4, AC004069.1, OR4D11,
MTCO2P16, OR4D2, RP11-266I3.7, KRTAP6-2, MTND4LP12, RP11-639F1.3, AC013470.6, VTI1BP4, ADGRG4, RP1-31B8.1, RP11-286H14.2, CYS1, RP11-65E10.1, PRPH2, RPL23AP80, FAM131A, RP6-186E3.1, APOA5, PTPRE, ARF1P3, TXNP4, MYBPC1, RP11-543F8.3, GCNT3, LAX1,
C9orf152, MGAM2, MROH1, SLC16A12, TAAR1, OR4A13P, VTA1P2, RP11-46A10.6, TEX2, RP11-447G11.1, DNAH3, CLNS1AP1, USP9YP28, CYCSP45, CCDC170, OR6N1, RP11-326C3.16, XBP1P1, GOLGA6A, MARK2P6, RP11-182E14.1, IGFBPL1, RP11-503I22.2, GOLGA6B, OR7A11P,
TUBB8P10, RP11-343B22.2, CELA3A, ATP5F1AP10, PCMTD1P3, TRAPPC2P3, HMGB1P48, DUS4L, LMO1, CAP2, TRIM60P9Y, SPMIP7, MARK2P13, OR5J1P, SAG, OR4A43P, OR52J3, OR8I4P, HNRNPCP9, OR5J2, RAD54L2, RP11-45J1.1, UBE2V1P6, COX7CP1, SLC18A1,
AC007389.1, SPATA12, HCN4, CCDC54, RP11-248C1.3, C20orf141, PPP4R1L, KRR1P1, SPATS2L, ARL2BPP4, CDHR2, CTSO, RP11-396C23.3, DLGAP2, KATNBL1P1, MAST3, MRGPRX1, AC005776.1, AC016716.1, SCARA5, AKR7A2P1, RP1-288M22.1, RP11-598D12.4, RANGRF, TICRR,
C13orf42, MAP3K15, RP11-158O16.1, RP11-529G21.3, APCDD1L, RPSAP75, PLD5, CD19, RP11-452G18.1, NALCN, RPL35AP32, RPSAP5, AC004987.10, RP11-748H22.1, AC006026.1, ADH1B, OR10Y1P, RP11-286H14.1, TIMCCP1, HMGA1P3, APOL4, HIP1, OR4A10P, SLC25A3P1, ARRDC5,
CTD-2571L23.9, USP9YP14, LRP1B, EYA4, CTD-2022H16.3, NUMB, MED23, MYLK2, DCP1A, RP11-123M21.2, RP5-1142J19.2, CCDC92B, RP4-785G19.2, AC008810.1, AL135745.1, RPS20P15, NEBL, RP11-76E17.1, SSU72P6, DGKB, CTD-2302E22.5, DYNLT3P2, KRTAP5-11, GAREM1, RP11-468N14.09,
RP11-1003J3.1, PARD6A, PPEF1, CHCHD2P3, RP11-279E1.1, RP11-364L4.1, PPP1R14BP5, RP11-63K6.5, MRPL35, GGTLC1, TIMM9P3, AC136616.1, PRLH, ACSS3, CICP2, AC003958.1, KRT41P, CDK13, RBBP8NL, RIOX1, RP11-313I2.7, CEACAMP7, RP11-432M24.4, REEP5, NELL1,
RP11-131J4.12, OR4A8, POU5F1P2, BCAR1P1, BCAR1P2, PATE3, LRCH3, ABHD11, KRTAP20-4, SLC7A15P, RP11-289K10.1, RP11-178H8.3, RP1-90J20.10, AC009477.7, ATP1B3P1, NBPF6, RP11-424E7.6, IMPA2, OR6M2P, UTS2B, AJ239318.1, RP11-275O4.4, DUX4L21, RP1-53C18.3, AC004866.3,
NF1P11, AC007312.3, GAMTP2, AC074375.1, RP11-1042B17.4, RP11-747H12.1, SSTR5, RP11-521A24.1, NPVF, HERC2P8, ATP6V1G3, AMPH, NFYB, CYP46A1, CBX1, AC002075.3, RP11-348H3.2, CACTIN, RP11-583F24.7, KRT8P34, DEPDC1B, HERC2P5, AC079753.4, POTEG, ELOA,
SSU72P1, IZUMO3, NKX2-6, CYP2E1, HTR3D, CTB-23I7.1, OR4C49P, OR8F1P, SLC35G2, IGLV5-52, RP11-325O24.2, ARFIP2, ELOCP21, RP11-570L14.1, CYCSP22, STEEP1, RBM7, USP9YP23, IFNA17, C3orf18, RP11-40H20.5, RNF11P2, AP1S2P1, KRT18P55, PODN,
NF1P10, OFD1P13Y, RPL39P33, B4GALNT2, RNF128, DAP3P2, DNAJC5G, RP11-15J23.1, SPNS1, RP11-457P14.6, CYB5R2, RP11-401N16.2, GJA10, LA16C-349E11.1, ARL5AP2, AC009310.1, PDE11A, SEL1L2, FAM166AP7, RP11-397E7.4, RP11-606M12.1, RP11-1H8.4, ATP6V1B2, RP11-203M5.6, RCBTB2

Transcription factor: PATZ1 (POZ/BTB and AT hook containing zinc finger 1)
